# factor V deficiency

Organism: Xenopus tropicalis
Source: Alliance of Genome Resources disease annotations
Evidence codes: IEA electronic annotation

A deficiency of blood coagulation factor V (known as proaccelerin or accelerator globulin or labile factor) leading to a rare hemorrhagic tendency known as Owren's disease or parahemophilia. It varies greatly in severity. Factor V deficiency is an autosomal recessive trait. (Dorland, 27th ed)

Associated genes (2):
- f5 (coagulation factor V (proaccelerin, labile factor)): implicated via orthology, IEA based on F5 (Hsa), F5 (Mmu), f5 (Dre)
- lman1 (lectin, mannose binding 1): implicated via orthology, IEA based on LMAN1 (Hsa)

Identifier: DOID:2216
Synonyms: Factor V Deficiencies; hereditary hypoproaccelerinaemia; labile deficiency; labile factor deficiencies; Labile Factor Deficiency; LOW FACTOR V
Parent terms: is a autosomal recessive disease; is a hemorrhagic disease; is a Inherited Blood Coagulation Disease; is a Coagulation Protein Disorders
